Organism: Homo sapiens
Source: miEAA, miRBase Seed family mature

microRNAs (1):
- hsa-miR-4301

microRNA set: CCCACUA
